# WNK4

Organism: Homo sapiens
Source: Harmonizome dataset Pathway Commons Protein-Protein Interactions
Set type: interacting protein
Association: protein-protein associations from low-throughput or high-throughput protein-protein interaction data
Measurement: association by data aggregation

WNK lysine deficient protein kinase 4. This gene encodes a member of the WNK family of serine-threonine protein kinases. The kinase is part of the tight junction complex in kidney cells, and regulates the balance between NaCl reabsorption and K(+) secretion. The kinase regulates the activities of several types of ion channels, cotransporters, and exchangers involved in electrolyte flux in epithelial cells. Mutations in this gene result in pseudohypoaldosteronism type IIB.[provided by RefSeq, Sep 2009] (NCBI Entrez Gene Database, 65266)

Genes (240):
H4C6 MYL3 STK31 NEDD4L CSE1L TRIB3 EXOSC4 SAE1 LSM1 KMT2B TTC21B SRRM2 MTMR6 RPS18 CWC15 KLHL2 GTF3C2 MYH13 DBN1 ZMYND8 SLC12A3 SENP3 ARHGAP35 BCLAF1 NKRF
CACNA1A NOP56 H2BC5 RBM10 UBR3 COIL ZFR NAT10 TBL1XR1 SPEN HNRNPH2 CUL3 HDAC5 POM121 EHMT1 MKI67 SEMG2 YWHAQ RPL7A YWHAZ RPS9 PELP1 MYH14 HSP90AA1 HELZ2
PURA SCNN1A KDM2A ZC3H18 EIF2A MYL6 KRT8 SPOUT1 ARNT2 NEFH RRP1 LACTB HDAC9 MYBBP1A VMAC SFN ERCC5 RPL36AL YWHAE CLDN3 FMR1 SMARCA5 HSPA1B RPS25 VPS41
RFC2 H1-0 PSMD12 BAIAP2L1 TRAF3IP3 RPS16 ZNF512B KANK2 RPL29 SURF6 LRRC59 GTF3C4 EIF2AK3 RIMS2 RPL7 KIF13B SCNN1B RPL10A MAPK8IP3 IDI2 RPLP0 ZFP91 RPL18A GCC2 AKAP8
ACTA2 PIP CLDN2 CLDN4 STK39 SMN2 EXOSC10 MRPS22 OSBPL1A BCL6 UBA52 MED1 UBC UTP6 MED23 POU2F3 GNL3 E2F3 RPS17 NEBL SCNN1G MYH7 ESR2 CPS1 TUT1
RPS11 PTPN23 WDR18 ZC3HAV1 MYH9 RRP12 BCL11A DOK6 DROSHA PRKDC PWP1 EEF1A1 PKP3 ZNF638 SMO ACSM2B CGN PARP12 ZNF443 EBF1 HSF4 HSPB1 PURB CLDN7 RPS27L
ESR1 SENP7 RPS3 RPL23 GTF3C3 RPS4X DDX50 SGK1 LPAR4 YWHAB MED4 MYO1D EPHB6 ATF7 EFTUD2 ANKRD18A OLA1 HDAC4 CPT1A ATP5F1A PPRC1 RPS26 ARID1A CNTRL FXR2
CLDN1 SHROOM3 EIF4ENIF1 RPS13 ACTB HMGCS2 NOLC1 GTF3C5 MED17 KLHL3 HSPA8 SPTBN2 NRIP1 MYH7B MYLK2 SIN3A HSP90AB1 POLR1E AKT1 SPTLC2 MIDEAS CSMD1 PPARGC1A STAU1 RPL17
LIMA1 PANX3 DNAH9 WNT16 LPAR2 ATP5F1B DDX6 FTSJ3 LAS1L PLPP3 HNRNPCL1 TNFRSF8 NCOR2 PCDH9 RFC4 MYO1C MRPS15 LAMB1 RRP1B ZSWIM9 SCNN1D RBM28 EPS15L1 RFC1 UBN1
BAZ1A WDR35 RBM14 YY1 TUBA1C MLLT1 OXSR1 GSN MYH4 ELF1 HNF1A PTCD3 NCOA3 KRT17 H2BC12L

Link: http://www.ncbi.nlm.nih.gov/gene/65266
